Organism: Mus musculus
Source: MSigDB 2026.2.Mm, GO cellular component

Members (5):
- Gm45799
- Timm10 (translocase of inner mitochondrial membrane 10)
- Timm13 (translocase of inner mitochondrial membrane 13)
- Timm8a1 (translocase of inner mitochondrial membrane 8A1)
- Timm9 (translocase of inner mitochondrial membrane 9)

Gene list: GOCC_MITOCHONDRIAL_INTERMEMBRANE_SPACE_CHAPERONE_COMPLEX
mitochondrial intermembrane space chaperone complex
Exact source: GO:0042719
